Organism: Homo sapiens
Source: Harmonizome dataset NURSA Protein Complexes
Set type: protein complex
Association: protein-protein complex associations by identification of protein in complex recovered using IP-MS
Measurement: protein complex by immuno-precipitation followed by mass spectrometry

Genes (70):
- ARF1 (ARF GTPase 1)
- ARFGEF1 (ARF guanine nucleotide exchange factor 1)
- ARFGEF2 (ARF guanine nucleotide exchange factor 2)
- CCAR2 (cell cycle and apoptosis regulator 2)
- CCT6A (chaperonin containing TCP1 subunit 6A)
- CDKN2AIP (CDKN2A interacting protein)
- CLINT1 (clathrin interactor 1)
- CLP1 (cleavage factor polyribonucleotide kinase subunit 1)
- COPZ1 (coat protein complex I subunit zeta 1)
- CPSF7 (cleavage and polyadenylation specific factor 7)
- DCD (dermcidin)
- DDX3X (DEAD-box helicase 3 X-linked)
- DDX3Y (DEAD-box helicase 3 Y-linked)
- DDX5 (DEAD-box helicase 5)
- DNM1L (dynamin 1L)
- EEF1A1 (eukaryotic translation elongation factor 1 alpha 1)
- EEF1A2 (eukaryotic translation elongation factor 1 alpha 2)
- EIF4A2 (eukaryotic translation initiation factor 4A2)
- EIF4A3 (eukaryotic translation initiation factor 4A3)
- FHL3 (four and a half LIM domains 3)
- FKBP15 (FKBP prolyl isomerase family member 15)
- GTF2IRD1 (GTF2I repeat domain containing 1)
- H2BC10 (H2B clustered histone 10)
- HCFC1 (host cell factor C1)
- HIP1 (huntingtin interacting protein 1)
- HIP1R (huntingtin interacting protein 1 related)
- HNRNPM (heterogeneous nuclear ribonucleoprotein M)
- HNRNPU (heterogeneous nuclear ribonucleoprotein U)
- HSP90AB1 (heat shock protein 90 alpha family class B member 1)
- HSPA1B (heat shock protein family A (Hsp70) member 1B)
- HSPA5 (heat shock protein family A (Hsp70) member 5)
- HSPA6 (heat shock protein family A (Hsp70) member 6)
- HSPA8 (heat shock protein family A (Hsp70) member 8)
- HSPB1 (heat shock protein family B (small) member 1)
- KIF20A (kinesin family member 20A)
- KLF10 (KLF transcription factor 10)
- LMNA (lamin A/C)
- LRRIQ3 (leucine rich repeats and IQ motif containing 3)
- MAD1L1 (mitotic arrest deficient 1 like 1)
- MATR3 (matrin 3)
- MYBL2 (MYB proto-oncogene like 2)
- NOLC1 (nucleolar and coiled-body phosphoprotein 1)
- PCBP1 (poly(rC) binding protein 1)
- PCBP2 (poly(rC) binding protein 2)
- PCF11 (PCF11 cleavage and polyadenylation factor subunit)
- POLR2A (RNA polymerase II subunit A)
- PRPF19 (pre-mRNA processing factor 19)
- PTBP2 (polypyrimidine tract binding protein 2)
- RACGAP1 (Rac GTPase activating protein 1)
- RFC3 (replication factor C subunit 3)
- RFC5 (replication factor C subunit 5)
- RFX5 (regulatory factor X5)
- RPRD2 (regulation of nuclear pre-mRNA domain containing 2)
- RPS25 (ribosomal protein S25)
- RPS3A (ribosomal protein S3A)
- RUVBL1 (RuvB like AAA ATPase 1)
- RUVBL2 (RuvB like AAA ATPase 2)
- SEPTIN9 (septin 9)
- SFPQ (splicing factor proline and glutamine rich)
- SMARCA1 (SNF2 related chromatin remodeling ATPase 1)
- TOP1 (DNA topoisomerase I)
- TOP2A (DNA topoisomerase II alpha)
- TOP2B (DNA topoisomerase II beta)
- TRIM28 (tripartite motif containing 28)
- TRIP13 (thyroid hormone receptor interactor 13)
- TUBA3E (tubulin alpha 3e)
- TUBB (tubulin beta class I)
- TUBB4B (tubulin beta 4B class IVb)
- TUBB6 (tubulin beta 6 class V)
- ZNF710 (zinc finger protein 710)

Gene list: BL1013 (INTS3)
